# KDM2A (lysine demethylase 2A)

Organism: Homo sapiens
Source: ChEA3 tissue library, skin
Content: genes co-expressed with the factor in samples of this tissue

Co-expressed genes (300):
FOSL2, CMIP, TET3, CREBBP, SH3RF2, ABLIM1, PIK3C2B, RASSF5, AFF1, BRD1, YBX3, DOCK9, RREB1, PCGF3, ITM2B, TIAM1, BCL11B, AQP3, PPP1R13B, KMT2D, SEMA4D, KIAA1671, GRHL2, GATA3, CSF2RB,
CLIP1, KLF8, SH3BP2, KLF5, UBE4B, AUTS2, CYP26B1, ARAP2, PCF11, TAF1, KLF3, EP300, DDI2, TAF4, DLG5, SRRM2, CTNND1, BCL6, RBM33, PROM2, NEURL1B, MTMR1, PERP, PDZD2, RXRA,
MAFB, KDM7A, SMARCA2, TANC1, NECTIN4, DSC3, ETV3, DIP2A, SVIL, NFATC3, EGR3, ANO1, GRIP1, RORA, MFSD6, MAL2, STK24, EMB, FGFR2, SACK1C, CCDC88C, MLLT6, MAST4, HIPK1, BPIFC,
UBP1, PRRG4, ASXL2, HDAC4, RNF149, SIK3, NCCRP1, FOXN3, XCR1, CELSR2, EPPK1, PCYT1A, SLC28A3, MAF, IKBKB, TET2, SMG7, ATP6V1C2, LGALSL, PTGER3, RELCH, KDM2B, NOD2, TTC22, NCBP3,
CFLAR, RAB10, NCOA2, SPEN, MPP7, LY75, LRATD1, ALDH2, PLEKHA1, SERPINB13, ELOVL7, TC2N, ARID1B, AFTPH, WNK1, FBRSL1, OTUD7A, HEXIM1, TPRG1, CCDC6, CTNNBIP1, LENG8, GPBP1L1, YTHDC1, TUFT1,
HECTD4, CASZ1, MACROH2A1, NPIPB5, GCH1, LRP4, MRTFB, NEBL, EXOC6B, PLA2G4D, ARHGAP30, KMT2E, ENDOU, WIPF2, ZBTB4, LUC7L2, PPL, PTPN3, ZMIZ2, AXIN2, PPM1L, HLF, ERN1, PPP1R14C, ARHGAP27,
HAL, BICD2, AFDN, ATAD2B, P2RY1, P2RY14, WDR26, HOMER2, ZNRF2, RAB11FIP1, AHSA2P, DLG2, SH3D19, MBD6, BAZ2A, WDFY2, ZBTB7A, ATF7IP, SIPA1L3, ATP11A, DUOX1, FAM135A, LSM14A, MAPK13, EGLN3,
SRSF5, FGFR3, NPNT, YTHDC2, LRRC8B, GCSAM, EFCAB14, DOK4, ZBTB7C, GRK2, BICRAL, SMG1, NIPAL1, KIF13A, EEIG1, STRN, TAB3, RAB6A, MEF2A, PRDM2, VANGL2, NMNAT3, ATXN7, NCOA3, RAB3D,
CD1A, NOTCH2, PPP4R3A, EMP2, KLK1, BCL11A, PKP1, GRHL1, SLC22A3, REL, NIPAL2, CUL3, PNRC1, CLDN1, OGA, METRNL, RTN1, PLA2G4E, CDC50B, JMY, DSG1, NFIB, GAN, PUM2, GSDMA,
MED13, NAB1, CD1E, AADACL2, PDCD4, CDK12, MED13L, ULK1, SIAH1, CLINT1, SLC22A23, IFFO2, BRWD3, ABLIM2, KRT1, HYCC2, AC025335.1, PLA2G4F, MPZL3, PFKFB3, HLA-DQA1, PARD6G, CLEC2A, RALGAPB, CD9,
MINK1, ZFP36L1, SPPL3, APCDD1, PPP2R2C, KLF11, YPEL2, TRIM29, FHIP1A, KRT77, DLG1, RAPGEFL1, CMAHP, NMU, XG, ARHGEF35, ZC3H11A, AP1G1, RAI2, TBC1D3L, BARX2, HOOK3, RNF144B, MYO18A, KCNJ1,
ZNF750, ZNF592, SUN1, DSP, LRCH1, RALGAPA2, ARHGAP25, SLC15A1, PUM1, PTPRE, GABRE, RAB5B, TP63, BMP7, CLEC5A, SLAIN2, YTHDF1, CNOT6, HERC3, PIM1, PTPN12, FOXQ1, OTUD1, WFDC5, ABCC1
